# mmu-miR-379-5p

Organism: Mus musculus
Source: RegNetwork

Targets (149):
- Abi1 (abl interactor 1)
- Adamts15 (ADAM metallopeptidase with thrombospondin type 1 motif 15)
- Alpl (alkaline phosphatase, liver/bone/kidney)
- Ankib1 (ankyrin repeat and IBR domain containing 1)
- Ap3s1 (adaptor-related protein complex 3, sigma 1 subunit)
- Arfgef2 (ARF guanine nucleotide exchange factor 2)
- Arhgef17 (Rho guanine nucleotide exchange factor 17)
- Arid5b (AT-rich interaction domain 5B)
- Arrb1 (arrestin, beta 1)
- Atf3 (activating transcription factor 3)
- Atp2b1 (ATPase, Ca++ transporting, plasma membrane 1)
- Auh (AU RNA binding protein/enoyl-coenzyme A hydratase)
- Bag3 (BCL2-associated athanogene 3)
- Btg2 (BTG anti-proliferation factor 2)
- C77370
- Cacfd1 (calcium channel flower domain containing 1)
- Cdk8 (cyclin dependent kinase 8)
- Cdkn2aip (CDKN2A interacting protein)
- Cemip (cell migration inducing protein, hyaluronan binding)
- Cep350 (centrosomal protein 350)
- Chmp4b (charged multivesicular body protein 4B)
- Clec12b (C-type lectin domain family 12, member B)
- Cnih2 (cornichon family AMPA receptor auxiliary protein 2)
- Cpa6 (carboxypeptidase A6)
- Csmd3 (CUB and Sushi multiple domains 3)
- Cyp27b1 (cytochrome P450, family 27, subfamily b, polypeptide 1)
- Defb43 (defensin beta 43)
- Dele1 (DAP3 binding cell death enhancer 1)
- Dgkg (diacylglycerol kinase, gamma)
- Dgkk (diacylglycerol kinase kappa)
- Dtwd2 (DTW domain containing 2)
- Dusp1 (dual specificity phosphatase 1)
- Ecel1 (endothelin converting enzyme-like 1)
- Edem3 (ER degradation enhancer, mannosidase alpha-like 3)
- Edn1 (endothelin 1)
- Eif4g2 (eukaryotic translation initiation factor 4, gamma 2)
- Elmod2 (ELMO/CED-12 domain containing 2)
- Esrp1 (epithelial splicing regulatory protein 1)
- Etv1 (ets variant 1)
- F730048M01Rik (RIKEN cDNA F730048M01 gene)
- Fam120c (family with sequence similarity 120, member C)
- Fbxo32 (F-box protein 32)
- Foxf2 (forkhead box F2)
- Foxp2 (forkhead box P2)
- Fst (follistatin)
- Fut9 (fucosyltransferase 9)
- Gabra3 (gamma-aminobutyric acid type A receptor subunit alpha 3)
- Gdf6 (growth differentiation factor 6)
- Gja5 (gap junction protein, alpha 5)
- Gkap1 (G kinase anchoring protein 1)
- Gpatch2 (G patch domain containing 2)
- Greb1l (growth regulation by estrogen in breast cancer-like)
- Hacl2 (2-hydroxyacyl-CoA lyase 2)
- Hbegf (heparin-binding EGF-like growth factor)
- Hibadh (3-hydroxyisobutyrate dehydrogenase)
- Homer2 (homer scaffolding protein 2)
- Hspb2 (heat shock protein family B (small) member 2)
- Htr1d (5-hydroxytryptamine (serotonin) receptor 1D)
- Htr2c (5-hydroxytryptamine (serotonin) receptor 2C)
- Igf1r (insulin-like growth factor I receptor)
- Igsf10 (immunoglobulin superfamily, member 10)
- Il22ra2 (interleukin 22 receptor, alpha 2)
- Insr (insulin receptor)
- Itgb6 (integrin beta 6)
- Kcnc1 (potassium voltage gated channel, Shaw-related subfamily, member 1)
- Kcnip1 (Kv channel-interacting protein 1)
- Kctd6 (potassium channel tetramerisation domain containing 6)
- Kdm5b (lysine demethylase 5B)
- Lcn10 (lipocalin 10)
- Lef1 (lymphoid enhancer binding factor 1)
- Lin28b (lin-28 homolog B)
- Lingo2 (leucine rich repeat and Ig domain containing 2)
- Macrod2 (mono-ADP ribosylhydrolase 2)
- Maf1 (MAF1 homolog, negative regulator of RNA polymerase III)
- Magea13 (MAGE family member A13)
- Maob (monoamine oxidase B)
- Map2k4 (mitogen-activated protein kinase kinase 4)
- Med13 (mediator complex subunit 13)
- Mindy2 (MINDY lysine 48 deubiquitinase 2)
- Mog (myelin oligodendrocyte glycoprotein)
- Msantd3 (Myb/SANT-like DNA-binding domain containing 3)
- Mtch2 (mitochondrial carrier 2)
- Mypn (myopalladin)
- Ncoa3 (nuclear receptor coactivator 3)
- Nfat5 (nuclear factor of activated T cells 5)
- Nfatc3 (nuclear factor of activated T cells, cytoplasmic, calcineurin dependent 3)
- Pabir1 (PP2A A alpha (PPP2R1A) and B55A (PPP2R2A) interacting phosphatase regulator 1)
- Padi3 (peptidyl arginine deiminase, type III)
- Pcdh17 (protocadherin 17)
- Pde4b (phosphodiesterase 4B, cAMP specific)
- Phf20l1 (PHD finger protein 20-like 1)
- Pitpnm3 (PITPNM family member 3)
- Plekha3 (pleckstrin homology domain containing A3)
- Ppip5k1 (diphosphoinositol pentakisphosphate kinase 1)
- Ppp1r11 (protein phosphatase 1, regulatory inhibitor subunit 11)
- Ppp1r3c (protein phosphatase 1, regulatory subunit 3C)
- Ppp2r5b (protein phosphatase 2, regulatory subunit B', beta)
- Ppp2r5c (protein phosphatase 2, regulatory subunit B', gamma)
- Prrg2 (proline-rich Gla (G-carboxyglutamic acid) polypeptide 2)
- Rab39b (RAB39B, member RAS oncogene family)
- Rad51d (RAD51 paralog D)
- Rai14 (retinoic acid induced 14)
- Ranbp17 (RAN binding protein 17)
- Rarb (retinoic acid receptor, beta)
- Rcor3 (REST corepressor 3)
- Reg4 (regenerating islet-derived family, member 4)
- Rfng (RFNG O-fucosylpeptide 3-beta-N-acetylglucosaminyltransferase)
- Rpp25l (ribonuclease P/MRP 25 subunit-like)
- Rxrb (retinoid X receptor beta)
- Safb2 (scaffold attachment factor B2)
- Samsn1 (SAM domain, SH3 domain and nuclear localization signals, 1)
- Sap130 (Sin3A associated protein 130)
- Scrt1 (scratch family zinc finger 1)
- Sec24a (SEC24 homolog A, COPII coat complex component)
- Sema3a (sema domain, immunoglobulin domain (Ig), short basic domain, secreted, (semaphorin) 3A)
- Sertad3 (SERTA domain containing 3)
- Sin3a (SIN3 transcription regulator family member A)
- Slc20a1 (solute carrier family 20, member 1)
- Slco6d1 (solute carrier organic anion transporter family, member 6d1)
- Snca (synuclein, alpha)
- Snx2 (sorting nexin 2)
- Son (Son DNA binding protein)
- Sp140l2 (Sp140 nuclear body protein like 2)
- Spata4 (spermatogenesis associated 4)
- Spmip6 (sperm microtubule inner protein 6)
- St18 (suppression of tumorigenicity 18)
- Tcf4 (transcription factor 4)
- Tec (tec protein tyrosine kinase)
- Tnfsf11 (tumor necrosis factor (ligand) superfamily, member 11)
- Tnrc6b (trinucleotide repeat containing 6b)
- Tpx2 (TPX2, microtubule-associated)
- Trappc3 (trafficking protein particle complex 3)
- Treml1 (triggering receptor expressed on myeloid cells-like 1)
- Trim32 (tripartite motif-containing 32)
- Trmt6 (tRNA methyltransferase 6)
- Tsc22d2 (TSC22 domain family, member 2)
- Tsga10 (testis specific 10)
- Tspyl5 (testis-specific protein, Y-encoded-like 5)
- Txlng (taxilin gamma)
- Ube2e3 (ubiquitin-conjugating enzyme E2E 3)
- Ube2q1 (ubiquitin-conjugating enzyme E2Q family member 1)
- Usp8 (ubiquitin specific peptidase 8)
- Vsig4 (V-set and immunoglobulin domain containing 4)
- Wasl (WASP like actin nucleation promoting factor)
- Xpo1 (exportin 1)
- Yeats4 (YEATS domain containing 4)
- Zbtb26 (zinc finger and BTB domain containing 26)
- Zfp280d (zinc finger protein 280D)
- Zfp362 (zinc finger protein 362)
